Kinase: MAPKAPK5 (MAPK activated protein kinase 5)
Species: Homo sapiens
Database: KEA3, Cheng.PPI library
Content: binding partners compiled by Cheng and colleagues

Interacting proteins (26):
- HSPB1 (heat shock protein family B (small) member 1)
- MAPK13 (mitogen-activated protein kinase 13)
- EIF4E (eukaryotic translation initiation factor 4E)
- MAPK14 (mitogen-activated protein kinase 14)
- PLA2G4A (phospholipase A2 group IVA)
- MAPK4 (mitogen-activated protein kinase 4)
- EIF4EBP1 (eukaryotic translation initiation factor 4E binding protein 1)
- MAPK9 (mitogen-activated protein kinase 9)
- MBP (myelin basic protein)
- MAPK12 (mitogen-activated protein kinase 12)
- TP53 (tumor protein p53)
- CDCA8 (cell division cycle associated 8)
- PCLAF (PCNA clamp associated factor)
- ZNF576 (zinc finger protein 576)
- GYS1 (glycogen synthase 1)
- TAB1 (TGF-beta activated kinase 1 (MAP3K7) binding protein 1)
- HSPB2 (heat shock protein family B (small) member 2)
- MYH11 (myosin heavy chain 11)
- RPL13 (ribosomal protein L13)
- EEF2K (eukaryotic elongation factor 2 kinase)
- MAPKAPK2 (MAPK activated protein kinase 2)
- MAPK1 (mitogen-activated protein kinase 1)
- ATF2 (activating transcription factor 2)
- MAPK6 (mitogen-activated protein kinase 6)
- ZNF282 (zinc finger protein 282)
- LSR (lipolysis stimulated lipoprotein receptor)
